hsa-miR-3155
Homo sapiens, Harmonizome dataset TargetScan Predicted Nonconserved microRNA Targets

Link: http://www.targetscan.org/cgi-bin/targetscan/vert_70/targetscan.cgi?mirg=hsa-miR-3155
Set type: microRNA
Association: target gene-microRNA associations predicted using nonconserved miRNA seed sequences
Measurement: association by computational motif search

Genes (506):
RBM24, ZNF25, NEBL, STX7, TOX2, PMEL, WASHC3, ANO2, CIMIP2C, TSGA10, KCNJ14, SNRNP200, MAP4K5, EPHA5, SMIM7, RIPOR2, EME1, TRAT1, GARIN5B, SLC17A9, GOSR2, XKR9, IL21R, INKA2, SPDYA,
CCL11, ADAM33, PDE7A, GOLGB1, DNAJC5G, ARFIP2, EPX, MBD1, ATP6V0A2, CYP1A2, SLC52A3, CDK9, CCDC77, WDR3, FAM234A, WNT2B, NDOR1, PLEKHG4, AMPD2, ASB6, PNRC1, NECTIN4, C3orf62, PKD2L1, WFS1,
PER1, PAX1, DUSP16, CASP2, TFF3, TENT5B, MX2, TPRX1, ARHGEF19, STARD3NL, SCP2, ARSD, ATRNL1, FLJ22184, ELK1, FBXO31, ZMYND8, CCR9, TCAF2, ARHGAP32, CCDC120, SHB, UPK3BL1, ORAI2, ZNF581,
PEX6, ACHE, TBCD, C11orf24, DIO1, TOR3A, B3GNT9, ENY2, RSKR, IGLON5, ADGRE2, ZNF688, PLEKHF1, NTPCR, LAMB3, HPS4, CHMP6, TAF1L, DENND2B, ZFR2, SORBS1, RPL22L1, OGDH, HK2, CARINH,
MOB3C, DDX31, ZIC5, AIDA, CRX, PPP1R1A, TCHP, RPL26, HR, FAT2, ATG9B, KHK, CFAP90, AIRE, CYB561D1, CLEC6A, UAP1L1, LNPK, IGBP1, RAPGEF3, ASXL1, HERC2, CD86, PIM3, ANKRD16,
SLC6A12, RFC5, ADORA3, LIN28B, FIZ1, PCBP2, SUSD2, GRAMD1C, NUBPL, APTX, KXD1, ATP1A2, RAC3, TBC1D16, ZNF716, DHCR24, PHYKPL, PLA2G2F, PHETA2, PLCXD2, HSH2D, PMPCA, CEACAM4, BET1, DCAF4,
ANGPT2, CYB5R5, CEACAM21, SEC23IP, FLNB, THUMPD2, C22orf46P, MAP6D1, TNFRSF1A, TMEM130, CDKN2A, C19orf53, CLIC6, PLEKHA7, CASKIN2, CSK, POLA1, GNL1, CYS1, G0S2, LRRC32, CHFR, ANAPC7, CCL18, THBD,
RASGEF1A, FLOT1, TSTD2, BFAR, MARF1, EMC6, UPF3A, PTPRS, IFI35, FAM110B, SLC30A2, OTOF, PSTPIP2, SPHK2, CCL3L3, SDC3, NIPAL1, CORO6, POLD4, LDLR, FUT9, HINFP, NRK, PRKRIP1, ST6GALNAC1,
MAP10, DTWD1, CHI3L1, CSF1, ADM2, TNR, DIO3, PPME1, EPB41L4A, ZNF829, CCL3L1, EFHD2, DAPP1, HOXA11, WWC1, TARBP2, CCL3, NUP54, ZSCAN22, ZNF202, FAM3A, ASB13, SLC39A8, APEX1, CASP3,
KRT74, UNC13C, CCNL1, POLR2J3, STAM2, NAF1, TOX4, SDHAF1, CDS1, POU2AF1, CARHSP1, TOMM5, POT1, TAOK2, DSG1, DGAT1, PDGFA, LYRM2, DNAJC12, SLC6A2, VHL, GCSAM, FAM167A, PPP3R2, QTRT2,
IRX4, CYP4F22, NRG2, MED8, TACR1, SLC71A1, SVOP, JADE2, KLF6, KIF13B, GPR63, C9orf72, RSAD1, FRZB, DRD2, S100P, PHF8, TTC23, SFRP1, NUP43, HERC3, DKK2, NAA40, CELF3, TRMT10B,
PADI2, FILIP1, TRIB1, ENHO, SUFU, APOOL, OGFOD3, ATXN7L1, SLC35B2, LASP1, ZBTB8B, CHST11, CPLX3, ADD1, TINF2, ZNF512B, ORC3, USP24, ZNF322P1, NDST3, MAPRE2, STAM, GPSM1, NCAN, TXNRD3,
ZNF322, GYG1, PRKCB, SETDB1, RUNX3, COG5, MCFD2, TEKT4P2, ADAT2, REEP5, FBXO36, BSDC1, LGALS16, CTAGE1, ZMIZ1, RNF125, ZCCHC10, TUFT1, CTTNBP2NL, PAX5, CLCN4, CLPB, HHIPL2, NEUROD4, PRTG,
CC2D2A, EIF3J, SENP1, PNPO, SPRYD4, SLC25A27, COBLL1, LZTS3, HTATIP2, MPEG1, MIS12, LRRC38, CALD1, CENPM, TK2, KRTAP5-9, C1QTNF7, DGCR2, UMPS, ZNF518B, CCDC142, LRRC58, TSPAN15, SEMA4D, ZC3HAV1,
CNBP, CLDN18, COBL, GFER, PTPN20, NFATC4, JRK, TULP4, CCDC174, SLC18A3, PCDHA9, SRR, SLC17A1, TRIM64, TBC1D3B, RFC1, CYB5A, IPO11, CSRNP1, GJD4, MAGI1, SEPHS1, BRD9, SLC1A3, TBC1D3C,
TBC1D3F, ZDHHC23, TMEM213, ENPP5, ARPC4-TTLL3, RCBTB1, MICU1, KCNJ5, FAM169A, SPSB4, OGG1, PPP1R18, SERPINF2, TRIM64B, TTLL3, SERF1A, SERF1B, DENR, HMX2, CCL4L1, GDF9, TM7SF3, KDM4C, CPSF4, GNA14,
TOB2, PYGO2, VNN2, CCL4L2, BRWD3, PRDM2, HMGCS1, ST6GAL1, COLQ, PRR34, GRPEL2, FRMD4A, DCAF4L1, CALHM1, ERMN, FAM120A, CXCL13, TLCD1, B3GALT6, SNX18, UNC45A, PIF1, CNKSR3, LPCAT1, KRT35,
CREM, ACSM6, SLC25A45, CTSC, ANGEL2, FBXL20, TBC1D4, USP18, TGFBRAP1, CCDC85A, MYDGF, LMAN2L, NT5E, DAG1, CLEC4A, TRIM7, LAMTOR1, LPIN1, EPM2A, NPY2R, FBXW8, IL17RD, COPS8, FGF7, PPP6R3,
TOMM40L, ASPN, ABHD2, CST9, MAN1A2, PNPT1, ADAMTS16, TBC1D2B, SOX5, KIAA0513, CACTIN, CCDC191, CENPH, CYB5B, CLEC3A, UBR2, NSDHL, MED12L, NMT2, TTC38, RUNDC1, CLDN4, SHANK1, STMN1, SYT13,
MGAT4A, ORMDL3, MRFAP1L1, TMIE, ARHGEF40, IL18BP, ZMAT4, GCNT2, KLHDC3, GP1BA, QSOX1, UBALD2, CDH16, TBC1D9B, SERTM1, SLC41A3, IRAK4, CFLAR, TPPP, RASAL2, FGF1, HHLA2, TMEM184A, TPD52L3, TCIM,
ARL10, LYSMD2, PISD, PHF23, ZFYVE1, KIAA2013
